# duplicated tympanic ring

Organism: Mus musculus
Source: Mouse Genome Informatics, Mammalian Phenotype annotations of single-gene genotypes

presence of an additional tympanic ring in one or both ears

Genes whose perturbation gives this phenotype (1):
- Hoxa2 (homeobox A2): Hoxa2<tm1Ipc>/Hoxa2<tm1Ipc> PMID:16221728; Hoxa2<tm1Grid>/Hoxa2<tm1Grid> PMID:8565828

Identifier: MP:0014563
Parent terms: is a abnormal tympanic ring morphology
